Organism: Homo sapiens
Source: ChEA3 tissue library, urinary
Content: genes co-expressed with the factor in samples of this tissue

Co-expressed genes (300):
AC002069.5, NBPF17P, AC093698.1, RP5-1107A17.2, AC009299.5, RPL4P5, AJM1, NPM1P14, SLC25A1P3, EEF1A1P2, AC006538.4, ADIPOR1P2, ZNF598, FKBP4P6, BICC1, INSM1, ESRRAP1, PKD1P6, RP11-710M11.1, FEM1AP2, NXT1P1, GBP1P1, EIF4A1P7, GJD2, CTD-2375G15.1,
CDC42SE1, HSPA8P8, PKNOX2, CEP57L1P1, RPL7AP73, RBM20, RNPS1P1, ZNF574, URB2, RPL9P18, AC003006.7, ZNF703, FAM90A14, KSR1P1, PBX2P1, FCGR2A, DNAJB5P1, HMGB1P48, PHB1P11, AC037459.4, RP11-41L14.1, GAPDHP2, RP11-90H3.1, ACTBP8, LMTK2,
TCAF1P1, RPL7P54, HMGB2P1, PRELID3BP6, RP11-627K11.1, FSCN1P1, CTD-2571E19.3, TUBBP1, HNRNPFP1, PPP1R26P1, TUBB8P4, METTL8P1, GBX2, PRR18, RP1-309K20.6, RPL27AP5, NF1P5, RP11-227D13.2, RPS2P52, XRCC6P2, MKNK2P1, RPS2P45, KRT8P7, RP11-83J16.1, RP11-2C24.5,
RP11-395C17.1, CTD-2033A16.2, AP000354.2, RP11-424C20.2, RGS9BP, ERICH3, RP11-293B20.2, HSP90AA2P, EEF1GP5, RPL5P7, NOXO1, NHP2P2, H2AC3P, KIF26A, RPS26P28, RP6-186E3.1, CTB-33G10.1, SEPTIN7P4, PAICSP6, RP11-552E4.2, EEF1A1P8, CTB-88F18.2, RP11-278L15.6, RP11-296P7.4, LRFN1,
GJC2, RP11-166J5.1, RP11-261C10.8, RPSAP46, RP11-476M19.1, ZFP64P1, CHCHD2P6, AL050303.12, FAM90A8, RP3-469D22.1, FAM90A5, SEPTIN7P5, RP5-1128N12.2, NUTF2P8, POM121L3P, FEM1AP1, RP3-347M6.2, RP11-125H8.1, FOXO3B, LMTK1, ACTG1P16, RP11-356O22.4, POM121L8P, AC002310.13, SCAND3,
SETP14, WBP1LP6, KRT18P42, RPS2P6, FRMD8P1, ZNF536, RP11-561B11.1, HNRNPCL3, GSC2, TMEM105, SOCS7, TBPL2, CCDC166, HMX1, RP11-496I2.4, RP11-12D5.5, VRK3, AC011530.4, ZNF807P, RP11-296L22.7, CCT6P4, ETF1P1, PHB1P3, RSPH6A, RP11-274J15.2,
TNRC18P3, SMIM45, PIEZO1P2, MAPK8IP2, RPL3P8, RP11-889L3.1, RP11-438J1.1, FAM90A9, KIF4B, KRT18P25, NBPF25P, SCAF1, RP11-713C19.2, AC098826.4, FAM90A3, ZNF282, RP11-254A17.1, ZNF646, GNG13, LPCAT2BP, RP11-377D9.1, EPHA8, HOMER2P2, RP5-827C21.1, RPL21P127,
ELK2AP, HRK, SPHAR, BCAR1P1, RPSAP4, PROB1, NTN3, AC003002.4, ZNF37CP, AC092170.1, KMT2B, MNX1, RP11-361F15.5, AC012354.8, RPSAP10, KCNJ18, YY1, KRT18P37, SETD1B, HERC2P10, MKRN4P, KLHL11, P2RY11, HSP90AA4P, RCC2P7,
RP11-419L20.2, MAP3K10, RP11-528A10.1, YAP1P1, FOXB1, RP11-552O4.2, RPSAP2, KRT18P17, RP11-533F5.2, SLC2A3P1, BHLHA9, NBPF13P, FBXL14, ATP1A3, TUBBP10, KRT18P8, ZC3H11B, RP11-206P5.2, BCLAF1P1, MRPS21P6, AC127383.1, RP11-6K23.1, RP5-837M10.1, WIZP1, CAPN15,
GUCA1B, AC090958.1, RP11-289I10.2, FOXD1, PGGT1BP2, SKI, ALG1L14P, TLX3, FMR1, ISL2, NTF6A, TLX1, RP11-467L19.11, PCDHA14, RP11-144L1.8, RNF169, CDC20P1, RP11-274J2.1, EEF1A1P9, LHFPL4, ANP32D, FASTK, ZC3H4, ATP5F1AP3, EIF4A1P1,
ZNF805, ZNF142, RP11-578F21.10, TASL, FAM90A16, HNRNPCL4, FOXE3, MKI67P1, ZBED4, RGMB, CCT7P2, RPL7AP11, RP11-49C9.2, LRP3, HSPA8P9, NOP56, PARP1P1, SRGAP2D, CTU1, RPL7AP30, ARHGDIA, RPL6P27, AC130360.8, RP11-261C10.7, CTD-2194F4.2,
DGKZP1, MBD3, GGN, EIF4BP8, TWNK, FOXK1, BAK1P2, AC011406.2, NPM1P33, CICP20, OSTF1P1, IFIT1, RP11-454K7.2, RP11-463C8.4, PRR12, SH2B2, HASPIN, CTD-2207O23.3, RPS4XP8, RP11-405A12.1, NF1P7, ADNP2, RP11-366M4.1, RPL32P31, FRG2EP

Transcription factor: ZXDA (zinc finger X-linked duplicated A)
